Organism: Gallus gallus
Source: Gene Ontology annotations
Aspect: cellular component
Evidence codes: IEA electronic annotation

Genes annotated directly (1):
- ALDH1A1 (aldehyde dehydrogenase 1 family member A1): is active in, IEA

GO term: mucus layer
An extracellular region part that consists of a protective layer of mucus secreted by epithelial cells lining tubular organs of the body such as the colon or secreted into fluids such as saliva. Mucus is a viscous slimy secretion consisting of mucins (i.e. highly glycosylated mucin proteins) and various inorganic salts dissolved in water, with suspended epithelial cells and leukocytes.
Identifier: GO:0070701
Synonyms: mucous; mucous layer; mucus
Parent terms: is a cellular anatomical structure; part of extracellular region
